Organism: Macaca mulatta
Source: Gene Ontology annotations
Aspect: molecular function
Evidence codes: IBA biological aspect of ancestor; IEA electronic annotation

Genes annotated directly (4):
- KCND1 (potassium voltage-gated channel subfamily D member 1): enables, IBA; IEA
- KCND2 (potassium voltage-gated channel subfamily D member 2): enables, IBA; IEA
- KCND3 (potassium voltage-gated channel subfamily D member 3): enables, IBA | contributes to, IEA
- KCNIP2 (potassium voltage-gated channel interacting protein 2): contributes to, IEA

GO term: A-type (transient outward) potassium channel activity
Enables the transmembrane transfer of a potassium ion by an outwardly-rectifying voltage-gated channel that produces a transient outward current upon a step change in membrane potential.
Identifier: GO:0005250
Parent terms: is a outward rectifier potassium channel activity
